Phenotype: Cryptorchidism
Organism: Homo sapiens
Source: Human Phenotype Ontology gene annotations (part 2 of 3)
Testis in inguinal canal. That is, absence of one or both testes from the scrotum owing to failure of the testis or testes to descend through the inguinal canal to the scrotum.
Identifier: HP:0000028
Synonyms: Cryptorchism; Undescended testes; Undescended testis
Parent terms: is a Abnormal testis morphology
Child terms with annotated genes: Bilateral cryptorchidism (62); Unilateral cryptorchidism (24)

Genes with this phenotype in their diseases, continued:
- GLE1: lethal arthrogryposis-anterior horn cell disease syndrome (OMIM:611890)
- GLI1: Ellis-Van Creveld syndrome (ORPHA:289, frequent)
- GLI2: holoprosencephaly 9 (OMIM:610829); postaxial polydactyly-anterior pituitary anomalies-facial dysmorphism syndrome (OMIM:615849)
- GLI3: Acrocallosal syndrome (ORPHA:36, occasional); Pallister-Hall syndrome (ORPHA:672, occasional); Pallister-Hall syndrome (OMIM:146510); 2 more
- GMNN (geminin DNA replication inhibitor): Ear-patella-short stature syndrome (ORPHA:2554, very frequent); Meier-Gorlin syndrome 6 (OMIM:616835)
- GMPPB (GDP-mannose pyrophosphorylase B): Congenital muscular dystrophy with intellectual disability (ORPHA:370968, occasional)
- GNB2: neurodevelopmental disorder with hypotonia and dysmorphic facies (OMIM:619503, 1/12)
- GNRH1 (gonadotropin releasing hormone 1): hypogonadotropic hypogonadism 7 with or without anosmia (OMIM:146110); Normosmic congenital hypogonadotropic hypogonadism (ORPHA:432, very frequent); hypogonadotropic hypogonadism 12 with or without anosmia (OMIM:614841)
- GNRHR: hypogonadotropic hypogonadism 7 with or without anosmia (OMIM:146110); Normosmic congenital hypogonadotropic hypogonadism (ORPHA:432, very frequent)
- GP1BB (glycoprotein Ib platelet subunit beta): 22q11.2 deletion syndrome (ORPHA:567, occasional)
- GPC3: Simpson-Golabi-Behmel syndrome (ORPHA:373, very frequent); Nephroblastoma (ORPHA:654, occasional); Simpson-Golabi-Behmel syndrome type 1 (OMIM:312870)
- GPC4: Simpson-Golabi-Behmel syndrome (ORPHA:373, very frequent)
- GPC6 (glypican 6): autosomal recessive omodysplasia (OMIM:258315); Autosomal recessive omodysplasia (ORPHA:93329, frequent)
- GPR161: Pituitary stalk interruption syndrome (ORPHA:95496, occasional)
- GRB10: Silver-Russell syndrome due to maternal uniparental disomy of chromosome 7 (ORPHA:96182, occasional)
- GRIA2: neurodevelopmental disorder with language impairment and behavioral abnormalities (OMIM:618917, 1/15)
- GRIA3: X-linked intellectual disability due to GRIA3 mutations (ORPHA:364028, occasional)
- GRIN2B: intellectual developmental disorder, autosomal dominant 6, with or without seizures (OMIM:613970, 1/4)
- GRIP1: Fraser syndrome (ORPHA:2052, occasional)
- GSC: short stature-auditory canal atresia-mandibular hypoplasia-skeletal anomalies syndrome (OMIM:602471, 2/2)
- GTF2E2: Trichothiodystrophy (ORPHA:33364, occasional)
- GTF2H5: Trichothiodystrophy (ORPHA:33364, occasional)
- GTF2I: Williams syndrome (ORPHA:904, occasional)
- GTF2IRD1: Williams syndrome (ORPHA:904, occasional)
- GTF2IRD2: Williams syndrome (ORPHA:904, occasional)
- H1-4: Rahman syndrome (OMIM:617537, 1/5)
- H19: Isolated hemihyperplasia (ORPHA:2128, occasional); Nephroblastoma (ORPHA:654, occasional)
- H4C9: Tessadori-Van Haaften neurodevelopmental syndrome 4 (OMIM:619951, 1/1)
- HBA1: Alpha-thalassemia-intellectual disability syndrome linked to chromosome 16 (ORPHA:98791, frequent)
- HBA2: Alpha-thalassemia-intellectual disability syndrome linked to chromosome 16 (ORPHA:98791, frequent)
- HDAC4: neurodevelopmental disorder with central hypotonia and dysmorphic facies (OMIM:619797, 1/4)
- HDAC8 (histone deacetylase 8): Wilson-Turner syndrome (ORPHA:3459, very frequent); Cornelia de Lange syndrome (ORPHA:199, frequent); Cornelia de Lange syndrome 5 (OMIM:300882)
- HERC2: Prader-Willi syndrome (OMIM:176270, 118/130)
- HES7: Autosomal recessive spondylocostal dysostosis (ORPHA:2311, occasional)
- HESX1: Septo-optic dysplasia spectrum (ORPHA:3157, frequent); Pituitary stalk interruption syndrome (ORPHA:95496, occasional); Kallmann syndrome (ORPHA:478, frequent)
- HIBCH: Neurodegeneration due to 3-hydroxyisobutyryl-CoA hydrolase deficiency (ORPHA:88639, occasional)
- HIRA: 22q11.2 deletion syndrome (ORPHA:567, occasional)
- HMGA2 (high mobility group AT-hook 2): Silver-Russell syndrome due to a point mutation (ORPHA:397590, occasional)
- HNF1B (HNF1 homeobox B): 17q12 microdeletion syndrome (ORPHA:261265, occasional)
- HNRNPH1: neurodevelopmental disorder with craniofacial dysmorphism and skeletal defects (OMIM:620083, 2/5)
- HNRNPK: Au-Kline syndrome (OMIM:616580, 2/2); Neurodevelopmental disorder-craniofacial dysmorphism-cardiac defect-skeletal anomalies syndrome due to a point mutation (ORPHA:453504, frequent); Neurodevelopmental disorder-craniofacial dysmorphism-cardiac defect-skeletal anomalies syndrome due to 9q21.3 microdeletion (ORPHA:352665, frequent)
- HNRNPR: neurodevelopmental disorder with dysmorphic facies and skeletal and brain abnormalities (OMIM:620073, 1/2)
- HOXD13: VACTERL/VATER association (ORPHA:887, occasional)
- HPSE2: Urofacial syndrome (ORPHA:2704, frequent); urofacial syndrome type 1 (OMIM:236730)
- HRAS: Costello syndrome (ORPHA:3071, frequent); Phakomatosis pigmentokeratotica (ORPHA:2874, very rare)
- HS2ST1: neurofacioskeletal syndrome with or without renal agenesis (OMIM:619194, 1/2)
- HS6ST1: hypogonadotropic hypogonadism 7 with or without anosmia (OMIM:146110); Kallmann syndrome (ORPHA:478, frequent); Normosmic congenital hypogonadotropic hypogonadism (ORPHA:432, very frequent); 1 more
- HSD17B3: 46,XY difference of sex development due to 17-beta-hydroxysteroid dehydrogenase 3 deficiency (ORPHA:752, very frequent)
- HSD3B2: Congenital adrenal hyperplasia due to 3-beta-hydroxysteroid dehydrogenase deficiency (ORPHA:90791, occasional); congenital adrenal hyperplasia due to 3-beta-hydroxysteroid dehydrogenase deficiency (OMIM:201810, 2/4)
- HSPG2 (heparan sulfate proteoglycan 2): Dyssegmental dysplasia, Silverman-Handmaker type (ORPHA:1865, occasional); 1p36 deletion syndrome (ORPHA:1606, occasional); Silverman-Handmaker type dyssegmental dysplasia (OMIM:224410, 1/2)
- HUWE1: intellectual developmental disorder, X-linked, syndromic, Turner type (OMIM:309590, 3/7)
- HYAL2: Muggenthaler-Chowdhury-Chioza syndrome (OMIM:621063, 1/1)
- HYLS1: Hydrolethalus (ORPHA:2189, occasional)
- HYMAI: Paternal uniparental disomy of chromosome 6 syndrome (ORPHA:96191, very frequent)
- IER3IP1: microcephaly, epilepsy, and diabetes syndrome 1 (OMIM:614231, occasional)
- IFT172: Bardet-Biedl syndrome (ORPHA:110, occasional)
- IFT27: Bardet-Biedl syndrome (ORPHA:110, occasional)
- IFT74: Bardet-Biedl syndrome (ORPHA:110, occasional)
- IFT80: Short rib-polydactyly syndrome, Verma-Naumoff type (ORPHA:93271, frequent)
- IGF2: Isolated hemihyperplasia (ORPHA:2128, occasional); Silver-Russell syndrome due to a point mutation (ORPHA:397590, occasional); Beckwith-Wiedemann syndrome (OMIM:130650)
- IL17RD: Kallmann syndrome (ORPHA:478, frequent)
- INPPL1: Schneckenbecken dysplasia (ORPHA:3144, frequent)
- INSL3: cryptorchidism (OMIM:219050)
- IRF6: autosomal dominant popliteal pterygium syndrome (OMIM:119500); Autosomal dominant popliteal pterygium syndrome (ORPHA:1300, frequent)
- IRX5: craniofacial dysplasia - osteopenia syndrome (OMIM:611174, 5/5)
- ITPR1: spinocerebellar ataxia type 29 (OMIM:117360, 1/1)
- JAG1: Tetralogy of Fallot (ORPHA:3303, frequent)
- JAM3: porencephaly-microcephaly-bilateral congenital cataract syndrome (OMIM:613730, 1/3)
- JKAMP: neurodevelopmental disorder with seizures and impaired intellectual and language development (OMIM:621533, 1/1)
- JMJD1C: 22q11.2 deletion syndrome (ORPHA:567, occasional)
- JPH1: congenital myopathy 25 (OMIM:620964, 1/1)
- KANSL1: Koolen-de Vries syndrome (OMIM:610443, 7/9)
- KAT5: neurodevelopmental disorder with dysmorphic facies, sleep disturbance, and brain abnormalities (OMIM:619103, 2/2)
- KAT6A: KAT6-related intellectual disability-craniofacial anomalies-cardiac defects syndrome (ORPHA:457193, occasional)
- KAT6B: genitopatellar syndrome (OMIM:606170, 12/12); Genitopatellar syndrome (ORPHA:85201, very frequent); blepharophimosis - intellectual disability syndrome, SBBYS type (OMIM:603736, 8/9); 1 more
- KCNAB2: 1p36 deletion syndrome (ORPHA:1606, occasional)
- KCNK3: developmental delay with sleep apnea (OMIM:621402, 3/5)
- KCNQ1: Beckwith-Wiedemann syndrome (OMIM:130650)
- KCNQ1OT1: Isolated hemihyperplasia (ORPHA:2128, occasional); Beckwith-Wiedemann syndrome (OMIM:130650)
- KDM1A: palatal anomalies-widely spaced teeth-facial dysmorphism-developmental delay syndrome (OMIM:616728, 1/3); Palatal anomalies-widely spaced teeth-facial dysmorphism-developmental delay syndrome (ORPHA:477993, occasional)
- KDM3B: Diets-Jongmans syndrome (OMIM:618846, 1/8)
- KDM5B: intellectual developmental disorder, autosomal recessive 65 (OMIM:618109, 1/3)
- KDM5C: KDM5C-related syndromic X-linked intellectual disability (ORPHA:85279, very frequent); intellectual developmental disorder, X-linked, syndromic, Claes-Jensen type (OMIM:300534, 2/20)
- KDM6A: Kabuki syndrome 1 (OMIM:147920, 1/1); Kabuki syndrome (ORPHA:2322, occasional)
- KDM6B: neurodevelopmental disorder with coarse facies and mild distal skeletal abnormalities (OMIM:618505, 37/37)
- KDR (kinase insert domain receptor): Tetralogy of Fallot (ORPHA:3303, frequent)
- KIF21A: Fetal akinesia deformation sequence (ORPHA:994, frequent)
- KIF7: Acrocallosal syndrome (ORPHA:36, occasional); Hydrolethalus (ORPHA:2189, occasional); acrocallosal syndrome (OMIM:200990, occasional)
- KISS1 (KiSS-1 metastasis suppressor): hypogonadotropic hypogonadism 7 with or without anosmia (OMIM:146110); Normosmic congenital hypogonadotropic hypogonadism (ORPHA:432, very frequent)
- KISS1R: hypogonadotropic hypogonadism 7 with or without anosmia (OMIM:146110); Normosmic congenital hypogonadotropic hypogonadism (ORPHA:432, very frequent); hypogonadotropic hypogonadism 8 with or without anosmia (OMIM:614837)
- KMT2A: Wiedemann-Steiner syndrome (OMIM:605130, 1/4)
- KMT2D (lysine methyltransferase 2D): Kabuki syndrome 1 (OMIM:147920, 1/1); Kabuki syndrome (ORPHA:2322, occasional)
- KMT2E: O'Donnell-Luria-Rodan syndrome (OMIM:618512)
- KMT5B: intellectual developmental disorder, autosomal dominant 51 (OMIM:617788, 1/7)
- KRAS: Noonan syndrome (ORPHA:648, frequent); Cardiofaciocutaneous syndrome (ORPHA:1340, frequent); Noonan syndrome 3 (OMIM:609942, 3/8)
- LARGE1: muscular dystrophy-dystroglycanopathy (congenital with brain and eye anomalies), type A1 (OMIM:236670, 1/1); Congenital muscular dystrophy with intellectual disability (ORPHA:370968, occasional); Walker-Warburg syndrome (ORPHA:899, frequent)
- LAS1L: Wilson-Turner syndrome (ORPHA:3459, very frequent); Wilson-Turner syndrome (OMIM:309585, 7/14)
- LEF1: Ectodermal dysplasia 17 with or without limb malformations (OMIM:621224, 1/1)
- LETM1: Wolf-Hirschhorn syndrome (OMIM:194190, 50%); Wolf-Hirschhorn syndrome (ORPHA:280, frequent)
- LFNG: Autosomal recessive spondylocostal dysostosis (ORPHA:2311, occasional)
- LHX1: 17q12 microdeletion syndrome (ORPHA:261265, occasional)
- LHX4: Pituitary stalk interruption syndrome (ORPHA:95496, occasional)
- LIG4: LIG4 syndrome (ORPHA:99812, occasional); DNA ligase IV deficiency (OMIM:606593, 1/1)
- LIMK1: Williams syndrome (ORPHA:904, occasional)
- LMBR1: Laurin-Sandrow syndrome (ORPHA:2378, occasional)
- LMNB2: microcephaly 27, primary, autosomal dominant (OMIM:619180, 1/3)
- LMOD1: Megacystis-microcolon-intestinal hypoperistalsis syndrome (ORPHA:2241, occasional)
- LMX1B: 9q33.3q34.11 microdeletion syndrome (ORPHA:495818, occasional)
- LONP1: CODAS syndrome (OMIM:600373, 1/2)
- LRIG2: Urofacial syndrome (ORPHA:2704, frequent)
- LUZP1 (leucine zipper protein 1): 1p36 deletion syndrome (ORPHA:1606, occasional)
- LZTFL1: Bardet-Biedl syndrome (ORPHA:110, occasional)
- LZTR1: Noonan syndrome 10 (OMIM:616564, 1/4); Noonan syndrome 2 (OMIM:605275, 4/11); Noonan syndrome (ORPHA:648, frequent)
- MAB21L1: Cerebello-oculo-facio-genital syndrome (ORPHA:495875, very frequent)
- MAD2L2: Fanconi anemia (ORPHA:84, occasional)
- MADD (MAP kinase activating death domain): deeah syndrome (OMIM:619004, 4/5); neurodevelopmental disorder with dysmorphic facies, impaired speech, and hypotonia (OMIM:619005, 3/7)
- MAF: Aymé-Gripp syndrome (ORPHA:1272, frequent)
- MAGEL2 (MAGE family member L2): Prader-Willi syndrome (OMIM:176270, 118/130); Schaaf-Yang syndrome (ORPHA:398069, very frequent); Fetal akinesia deformation sequence (ORPHA:994, frequent); 4 more
- MAMLD1: X-linked myotubular myopathy-abnormal genitalia syndrome (ORPHA:456328, frequent); Non-syndromic posterior hypospadias (ORPHA:95706, frequent)
- MAP2K1: Cardiofaciocutaneous syndrome (ORPHA:1340, frequent); Noonan syndrome 1 (OMIM:163950, 27/32)
- MAP2K2: Neurofibromatosis-Noonan syndrome (ORPHA:638, frequent); Cardiofaciocutaneous syndrome (ORPHA:1340, frequent)
- MAP3K1: 46,XY partial gonadal dysgenesis (ORPHA:251510, frequent)
- MAP3K7: frontometaphyseal dysplasia 2 (OMIM:617137, occasional)
- MAPK1 (mitogen-activated protein kinase 1): Noonan syndrome 13 (OMIM:619087, 2/6)
- MAPRE2: skin creases, congenital symmetric circumferential, 2 (OMIM:616734); Multiple benign circumferential skin creases on limbs (ORPHA:2505, occasional)
- MAU2: Cornelia de Lange syndrome 7 (OMIM:621570, 2/2); Cornelia de Lange syndrome (ORPHA:199, frequent)
- MBD5: 2q23.1 microdeletion syndrome (ORPHA:228402, occasional)
- MBTPS2: IFAP syndrome 1, with or without BRESHECK syndrome (OMIM:308205, 1/13); BRESEK syndrome (ORPHA:85284, very frequent); Ichthyosis follicularis-alopecia-photophobia syndrome (ORPHA:2273, occasional)
- MC2R: Familial glucocorticoid deficiency (ORPHA:361, occasional)
- MCTP2: Distal deletion 15q syndrome (ORPHA:1596, frequent)
- MECP2: Proximal Xq28 duplication syndrome (ORPHA:1762, very frequent); intellectual developmental disorder, X-linked, syndromic, Lubs type (OMIM:300260, 5/17)
- MED11: neurodegeneration with developmental delay, early respiratory failure, myoclonic seizures, and brain abnormalities (OMIM:620327, 3/4)
- MED12: FG syndrome type 1 (ORPHA:93932, frequent); FG syndrome 1 (OMIM:305450, 4/8); blepharophimosis - intellectual disability syndrome, MKB type (OMIM:300895, 3/5)
- MED13L: cardiac anomalies - developmental delay - facial dysmorphism syndrome (OMIM:616789); Developmental delay-facial dysmorphism syndrome due to MED13L deficiency (ORPHA:369891, occasional)
- MED16: Guillouet-Gordon syndrome (OMIM:621220, 1/1)
- MEG3: Temple syndrome due to maternal uniparental disomy of chromosome 14 (ORPHA:96184, occasional); Kagami-Ogata syndrome due to paternal uniparental disomy of chromosome 14 (ORPHA:96334, occasional)
- MEGF8: MEGF8-related Carpenter syndrome (OMIM:614976, 2/4); Carpenter syndrome (ORPHA:65759, very frequent)
- MESP2: Autosomal recessive spondylocostal dysostosis (ORPHA:2311, occasional)
- METTL27: Williams syndrome (ORPHA:904, occasional)
- MID1: Opitz GBBB syndrome (ORPHA:2745, occasional); X-linked Opitz G/BBB syndrome (OMIM:300000)
- MKKS: Bardet-Biedl syndrome (ORPHA:110, occasional); McKusick-Kaufman syndrome (OMIM:236700); McKusick-Kaufman syndrome (ORPHA:2473, frequent)
- MKRN3: Prader-Willi syndrome (OMIM:176270, 118/130)
- MKRN3-AS1: Prader-Willi syndrome (OMIM:176270, 118/130)
- MKS1: Bardet-Biedl syndrome (ORPHA:110, occasional); Meckel syndrome (ORPHA:564, frequent); Meckel syndrome, type 1 (OMIM:249000)
- MMP23B: 1p36 deletion syndrome (ORPHA:1606, occasional)
- MPLKIP: Trichothiodystrophy (ORPHA:33364, occasional)
- MRAP: Familial glucocorticoid deficiency (ORPHA:361, occasional)
- MRAS: Noonan syndrome (ORPHA:648, frequent)
- MRPS28: combined oxidative phosphorylation deficiency 47 (OMIM:618958, 1/1)
- MSL2: Karayol-Borroto-Haghshenas neurodevelopmental syndrome (OMIM:620985, 1/1)
- MTM1: X-linked myotubular myopathy (OMIM:310400, 17/30); X-linked myotubular myopathy-abnormal genitalia syndrome (ORPHA:456328, frequent)
- MTMR14: Autosomal dominant centronuclear myopathy (ORPHA:169189, occasional)
- MTOR: Macrocephaly-intellectual disability-neurodevelopmental disorder-small thorax syndrome (ORPHA:457485, occasional); macrocephaly-intellectual disability-neurodevelopmental disorder-small thorax syndrome (OMIM:616638)
- MUSK: Fetal akinesia deformation sequence (ORPHA:994, frequent); fetal akinesia deformation sequence 1 (OMIM:208150, 7/7)
- MYF6: Autosomal dominant centronuclear myopathy (ORPHA:169189, occasional)
- MYH11: Megacystis-microcolon-intestinal hypoperistalsis syndrome (ORPHA:2241, occasional)
- MYH3: Autosomal recessive multiple pterygium syndrome (ORPHA:2990, occasional); Freeman-Sheldon syndrome (OMIM:193700, 5/12); Freeman-Sheldon syndrome (ORPHA:2053, frequent)
- MYL11: arthrogryposis, distal, type 1C (OMIM:619110, 3/5)
- MYLK: Megacystis-microcolon-intestinal hypoperistalsis syndrome (ORPHA:2241, occasional)
- MYMK: Carey-Fineman-Ziter syndrome 1 (OMIM:254940, 3/3)
- MYOD1: Fetal akinesia deformation sequence (ORPHA:994, frequent)
- MYRF: cardiac-urogenital syndrome (OMIM:618280, 2/2)
- MYT1L: MYT1L-related developmental delay-intellectual disability-obesity syndrome (ORPHA:647799, occasional)
- NAA10: Microphthalmia, Lenz type (ORPHA:568, frequent); microphthalmia, syndromic 1 (OMIM:309800); Ogden syndrome (OMIM:300855, 5/8); 1 more
- NAF1: pulmonary fibrosis and/or bone marrow failure syndrome, telomere-related, 7 (OMIM:620365, 1/1)
- NALCN: hypotonia, infantile, with psychomotor retardation and characteristic facies 1 (OMIM:615419, 1/1); Freeman-Sheldon syndrome (ORPHA:2053, frequent)
- NCF1: Williams syndrome (ORPHA:904, occasional)
- NDN (necdin, MAGE family member): Prader-Willi syndrome due to maternal uniparental disomy of chromosome 15 (ORPHA:98754, very frequent); Prader-Willi syndrome due to paternal deletion of 15q11q13 type 2 (ORPHA:177904, very frequent); Prader-Willi syndrome due to paternal deletion of 15q11q13 type 1 (ORPHA:177901, very frequent)
- NDNF (neuron derived neurotrophic factor): Kallmann syndrome (ORPHA:478, frequent); hypogonadotropic hypogonadism 25 with anosmia (OMIM:618841, 3/3)
- NDP: Norrie disease (ORPHA:649, occasional)
- NDUFB7: mitochondrial complex I deficiency, nuclear type 39 (OMIM:620135, 1/1)
- NEDD4L: periventricular nodular heterotopia 7 (OMIM:617201, 1/3)
- NELFA: Wolf-Hirschhorn syndrome (ORPHA:280, frequent)
- NF1: neurofibromatosis-Noonan syndrome (OMIM:601321, 1/12); Neurofibromatosis-Noonan syndrome (ORPHA:638, frequent)
- NFIX (nuclear factor I X): Marshall-Smith syndrome (OMIM:602535, 3/8)
- NHLH2: Normosmic congenital hypogonadotropic hypogonadism (ORPHA:432, very frequent)
- NIPBL: Cornelia de Lange syndrome 1 (OMIM:122470, 15/25); Cornelia de Lange syndrome (ORPHA:199, frequent)
- NKAP: intellectual developmental disorder, X-linked, syndromic, Hackmann-Di Donato type (OMIM:301039, 4/10)
- NKX2-5: Tetralogy of Fallot (ORPHA:3303, frequent)
- NKX2-6: Tetralogy of Fallot (ORPHA:3303, frequent)
- NNT: Familial glucocorticoid deficiency (ORPHA:361, occasional); glucocorticoid deficiency 4 (OMIM:614736, occasional)
- NONO: intellectual developmental disorder, X-linked, syndromic 34 (OMIM:300967, 1/3); Macrocephaly-intellectual disability-left ventricular non compaction syndrome (ORPHA:466791, occasional)
- NOS3: Moyamoya Disease 8 (OMIM:621469, 1/1)
- NOTCH2: acroosteolysis dominant type (OMIM:102500)
- NOTCH3: autosomal recessive cerebral arteriopathy with subcortical infarcts and leukoencephalopathy 1 (OMIM:621295, 1/10); lateral meningocele syndrome (OMIM:130720, 4/6); Lateral meningocele syndrome (ORPHA:2789, occasional)
- NPAP1: Prader-Willi syndrome (OMIM:176270, 118/130)
- NPHP1: Bardet-Biedl syndrome (ORPHA:110, occasional)
- NR0B1: 46,XY partial gonadal dysgenesis (ORPHA:251510, frequent); X-linked adrenal hypoplasia congenita (OMIM:300200)
- NR5A1: 46,XY partial gonadal dysgenesis (ORPHA:251510, frequent); 46,XX ovotesticular difference of sex development (ORPHA:2138, very frequent)
- NRAS: Noonan syndrome 6 (OMIM:613224, 6/9); Large/giant congenital melanocytic nevus (ORPHA:626, very rare); Noonan syndrome (ORPHA:648, frequent)
- NSD1: Sotos syndrome (ORPHA:821, very rare); Sotos syndrome (OMIM:117550, 2/2); Weaver syndrome (ORPHA:3447, occasional)
- NSD2: Wolf-Hirschhorn syndrome (OMIM:194190, 50%); Wolf-Hirschhorn syndrome (ORPHA:280, frequent)
- NSMF: hypogonadotropic hypogonadism 7 with or without anosmia (OMIM:146110); Normosmic congenital hypogonadotropic hypogonadism (ORPHA:432, very frequent)
- NUP88: Fetal akinesia deformation sequence (ORPHA:994, frequent); fetal akinesia deformation sequence 4 (OMIM:618393, 2/2)
- NXN: Autosomal recessive Robinow syndrome (ORPHA:1507, frequent)
- OCA2: Prader-Willi syndrome due to maternal uniparental disomy of chromosome 15 (ORPHA:98754, very frequent); Prader-Willi syndrome due to paternal deletion of 15q11q13 type 2 (ORPHA:177904, very frequent); Prader-Willi syndrome due to paternal deletion of 15q11q13 type 1 (ORPHA:177901, very frequent)
- OCRL: Oculocerebrorenal syndrome of Lowe (ORPHA:534, frequent); oculocerebrorenal syndrome (OMIM:309000)
- ODC1: neurodevelopmental disorder with alopecia and brain abnormalities (OMIM:619075, 2/3)
- OGT (O-linked N-acetylglucosamine (GlcNAc) transferase): intellectual developmental disorder, X-linked 106 (OMIM:300997)
- OPHN1: intellectual developmental disorder, X-linked, syndromic, Billuart type (OMIM:300486)
- ORC1: Meier-Gorlin syndrome 1 (OMIM:224690, 2/3); Ear-patella-short stature syndrome (ORPHA:2554, very frequent)
- ORC4: Ear-patella-short stature syndrome (ORPHA:2554, very frequent)
- ORC6: Ear-patella-short stature syndrome (ORPHA:2554, very frequent); Meier-Gorlin syndrome 3 (OMIM:613803, 2/2)
- OTUD5: multiple congenital anomalies-neurodevelopmental syndrome, X-linked (OMIM:301056, 5/20)
- OTUD6B: intellectual developmental disorder with dysmorphic facies, seizures, and distal limb anomalies (OMIM:617452); Early-onset seizures-distal limb anomalies-facial dysmorphism-global developmental delay syndrome (ORPHA:505237, occasional)
- OTX2: Septo-optic dysplasia spectrum (ORPHA:3157, frequent); syndromic microphthalmia type 5 (OMIM:610125, 1/1)
- PACS1: Schuurs-Hoeijmakers syndrome (OMIM:615009); Schuurs-Hoeijmakers syndrome (ORPHA:329224, frequent)
- PACS2: developmental and epileptic encephalopathy, 66 (OMIM:618067, 3/5)
- PALB2: Fanconi anemia (ORPHA:84, occasional)
- PAX2 (paired box 2): Renal hypoplasia, bilateral (ORPHA:97362, occasional)
- PAX6 (paired box 6): WAGR syndrome (ORPHA:893, frequent); WAGR syndrome (OMIM:194072, frequent)
- PAX7: myopathy, congenital, progressive, with scoliosis (OMIM:618578, 1/3)
- PBX1: congenital anomalies of kidney and urinary tract syndrome with or without hearing loss, abnormal ears, or developmental delay (OMIM:617641); Renal hypoplasia, bilateral (ORPHA:97362, occasional)
- PDE4D: PDE4D haploinsufficiency syndrome (ORPHA:439822, occasional); Acrodysostosis (ORPHA:950, frequent); acrodysostosis 2 with or without hormone resistance (OMIM:614613)
- PDPN: 1p36 deletion syndrome (ORPHA:1606, occasional)
- PEX1: peroxisome biogenesis disorder 1A (Zellweger) (OMIM:214100); Zellweger syndrome (ORPHA:912, frequent)
- PEX10: Zellweger syndrome (ORPHA:912, frequent)
- PEX11B: Zellweger syndrome (ORPHA:912, frequent)
- PEX12: Zellweger syndrome (ORPHA:912, frequent)
- PEX13: Zellweger syndrome (ORPHA:912, frequent)
- PEX14 (peroxisomal biogenesis factor 14): Zellweger syndrome (ORPHA:912, frequent)
- PEX16 (peroxisomal biogenesis factor 16): Zellweger syndrome (ORPHA:912, frequent)
- PEX19: Zellweger syndrome (ORPHA:912, frequent)
- PEX2: peroxisome biogenesis disorder 5A (Zellweger) (OMIM:614866, 1/3); Zellweger syndrome (ORPHA:912, frequent)
- PEX26: Zellweger syndrome (ORPHA:912, frequent)
- PEX3: Zellweger syndrome (ORPHA:912, frequent)
- PEX5: peroxisome biogenesis disorder 2A (Zellweger) (OMIM:214110); Zellweger syndrome (ORPHA:912, frequent)
- PEX6: Zellweger syndrome (ORPHA:912, frequent)
- PHACTR1: developmental and epileptic encephalopathy, 70 (OMIM:618298, 1/2)
- PHF6: Borjeson-Forssman-Lehmann syndrome (ORPHA:127, very frequent); Borjeson-Forssman-Lehmann syndrome (OMIM:301900)
- PHF8: X-linked intellectual disability, Siderius type (ORPHA:85287, frequent)
- PHGDH: Neu-Laxova syndrome 1 (OMIM:256520)
- PHIP: PHIP-related behavioral problems-intellectual disability-obesity-dysmorphic features syndrome (ORPHA:589905, occasional); PHIP-related behavioral problems-intellectual disability-obesity-dysmorphic features syndrome (OMIM:617991)
- PIEZO2: Gordon syndrome (ORPHA:376, occasional); Gordon syndrome (OMIM:114300); Marden-Walker syndrome (OMIM:248700)
- PIGA: NEURODEVELOPMENTAL DISORDER WITH EPILEPSY AND HEMOCHROMATOSIS (OMIM:301072, 1/6)
- PIGG: Wolf-Hirschhorn syndrome (ORPHA:280, frequent)
- PIGN: Fryns syndrome (ORPHA:2059, frequent)
- PIGS: glycosylphosphatidylinositol biosynthesis defect 18 (OMIM:618143, 1/4)
- PIK3C2A: oculocerebrodental syndrome (OMIM:618440, 1/2)
- PLAG1: Silver-Russell syndrome due to a point mutation (ORPHA:397590, occasional)
- PLAGL1: Paternal uniparental disomy of chromosome 6 syndrome (ORPHA:96191, very frequent)
- PLVAP: diarrhea 10, protein-losing enteropathy type (OMIM:618183, 1/1)
- PNPLA6 (patatin like domain 6, lysophospholipase): Oliver-McFarlane syndrome (OMIM:275400); Laurence-Moon syndrome (ORPHA:2377, frequent); Trichomegaly-retina pigmentary degeneration-dwarfism syndrome (ORPHA:3363, occasional)
- POGZ: intellectual disability-microcephaly-strabismus-behavioral abnormalities syndrome (OMIM:616364, 4/9)
- POLA1: X-linked intellectual disability, Van Esch type (ORPHA:163976, very frequent)
- POLD1: mandibular hypoplasia-deafness-progeroid syndrome (OMIM:615381, 3/3)
- POLE: IMAGe syndrome (ORPHA:85173, very frequent)
- POLR1A: acrofacial dysostosis Cincinnati type (OMIM:616462, 1/1)
- POLR1B: Treacher-Collins syndrome (ORPHA:861, occasional)
- POLR1C: Treacher-Collins syndrome (ORPHA:861, occasional)
- POLR1D: Treacher-Collins syndrome (ORPHA:861, occasional)
- POLR3A: Wiedemann-Rautenstrauch syndrome (OMIM:264090, 1/1); Wiedemann-Rautenstrauch syndrome (ORPHA:3455, frequent)
- POLR3K: leukodystrophy, hypomyelinating, 21 (OMIM:619310, 2/2)
